microRNA set: NONHSAG053376
Species: Homo sapiens
Database: miEAA, NPInter mature

microRNAs (3):
- hsa-miR-433-3p
- hsa-miR-1298-5p
- hsa-miR-384
